# membrane protein complex

Organism: Aspergillus nidulans FGSC A4
Source: Gene Ontology annotations
Aspect: cellular component
Evidence codes: IEA electronic annotation

Any protein complex that is part of a membrane.

Genes annotated directly (1):
- ANIA_00896 (CybS family protein): part of, IEA

Further genes annotated to more specific terms (278):
tlgB, ANID_20019, ANIA_08291, ANIA_10305, ANIA_05857, ANIA_04463, ANIA_04547, ANIA_02050, ANIA_06627, ANIA_06232, ANIA_06287, ANIA_04551, ANIA_10229, ANIA_09526, ANIA_01762, ANIA_01365, digA, ANIA_09118, ANIA_09107, ANIA_01063, ANIA_09460, ANIA_01525, ANIA_05950, ANIA_05670, ANIA_03168,
pmt1, ANIA_07338, ANIA_06898, pxa1, ANIA_02521, ANIA_06868, ANIA_08194, ANIA_04716, ANIA_00417, ANIA_05736, pam17, ANIA_01442, ANIA_02414, ANIA_10553, ANIA_04031, mic60, pam18, ANIA_01195, ANIA_01523, ANID_20004, ANIA_05457, dscA, ANIA_05083, palC, ANIA_10682,
ANIA_02419, sec13, ANIA_06841, ANIA_04064, ANID_20001, aps2, ANIA_07497, ANIA_06127, ANIA_05972, cdc48, ANIA_11137, ANIA_05703, gem1, ANIA_01161, ANIA_08488, ANIA_04297, ANIA_04951, ANIA_10453, ANIA_04557, ANIA_10241, rip1, ANIA_05632, ANID_20002, ANIA_10525, ANIA_00871,
ANIA_00357, ANIA_10159, ANIA_08118, ANIA_04446, ANIA_06920, ANIA_01526, ANIA_00834, ANIA_01177, ANIA_00165, ANIA_07721, ANIA_11377, ANIA_10363, ANIA_10877, ANIA_00657, ANIA_11251, ANIA_00636, phb1, ANIA_00922, ANIA_10265, ANIA_03826, ANIA_10585, sam50, ANIA_00329, ANIA_06255, fadA,
ANID_20005, ANIA_03088, ANIA_02316, ANIA_10828, ANIA_01293, ANIA_04537, atp8, ANIA_04207, ANIA_07629, ANIA_04718, ANIA_04633, ANIA_07682, ANIA_02224, ANIA_05641, ANIA_06544, ganB, snf7, ANIA_06073, ANIA_00405, mmm1, ANIA_05606, ANIA_01683, ANIA_01969, ANIA_01211, ANIA_11332,
ANIA_07603, ANIA_10626, ANIA_11133, ANIA_11303, ANIA_02315, sec24, ANIA_05819, atp9, sfaD, ANIA_08273, ANIA_04876, ANIA_02916, sec11, ANIA_01620, ANIA_01892, ANIA_05127, ANIA_00943, sec23, ANIA_03922, ANIA_01347, ANIA_06631, ANID_20014, ANIA_08258, ANIA_10439, ANIA_01154,
ANIA_00162, ANIA_10213, ANIA_00650, erv25, ANIA_03803, cch1, ANIA_11444, ANIA_10190, ANIA_00576, ANIA_08795, ANIA_04395, ANIA_02991, tim10, ANIA_04766, tim50, ANIA_04162, ANIA_09396, palB, ANIA_07472, ANID_20010, ANIA_08793, ANIA_03029, ANIA_10047, ANIA_03090, palA,
cox5b, ANIA_10032, ANIA_08763, ANIA_07016, ANIA_06557, ANIA_01455, ANIA_03080, ANIA_00559, ANID_20017, ANIA_05951, ANIA_10340, gpgA, ANIA_04728, mdm12, ANIA_04388, ANIA_08762, ANIA_01973, ANIA_03696, ANIA_03061, ANIA_00697, ANIA_00571, ANIA_03642, ANIA_06546, ANIA_05588, ANIA_03821,
atp4, ANIA_07561, ANIA_04416, ANIA_07741, ANIA_07314, ANIA_07534, ANIA_05629, ANIA_11487, ANIA_04589, ANID_20018, ANIA_07310, ANIA_02461, ANIA_08986, ANIA_01105, ANIA_01341, ANIA_06080, ANIA_10637, tim21, ANIA_06348, ANIA_11543, ANIA_04709, ANIA_10250, tom40, ANID_20008, ANIA_07672,
ANIA_11499, ANIA_06047, ANID_20000, ANIA_00252, vp16, mdm34, ANIA_05597, ANIA_06890, mdmB, pigc, sec31, ANIA_05880, ANIA_03149, ANIA_07037, ANIA_10129, ANIA_02626, ANIA_07562, ANIA_02738, ANIA_04045, ANIA_03467, ANID_20007, ANIA_09078, ANIA_06531, ANIA_02260, ANIA_03026,
sar1, ANIA_04683, ANIA_01229, ANIA_07106, PIG-S, pam16, tim44, gpi16, preB, ANIA_00665, ANIA_10849, ANIA_06077, npl4, ANIA_11278, ANIA_05971, ANIA_02169, ANIA_00110, ANIA_01334, ANIA_05888, ANIA_05167, ANIA_05969, lbsA, ANIA_03594, ANIA_08769, ANIA_08059,
grpE, pex7, ANIA_03011

Identifier: GO:0098796
Parent terms: is a protein-containing complex; part of membrane
Child terms with annotated genes: mannan polymerase complex (10); glycosylphosphatidylinositol-N-acetylglucosaminyltransferase (GPI-GnT) complex (2); ESCRT I complex (3); ESCRT II complex (2); ESCRT III complex (10); ER ubiquitin ligase complex (3); signal recognition particle receptor complex (2); signal peptidase complex (4); phosphatidylinositol 3-kinase complex (5); oligosaccharyltransferase complex (5); proton-transporting two-sector ATPase complex (35); membrane coat (29); AP-type membrane coat adaptor complex (13); HOPS complex (5); retromer complex (6); retromer, tubulation complex (2); retromer, cargo-selective complex (3); NADH dehydrogenase complex (30); SNARE complex (15); endoplasmic reticulum Sec complex (2); Sec62/Sec63 complex (2); dolichyl-phosphate-mannose-protein mannosyltransferase complex (1); proton-transporting two-sector ATPase complex, proton-transporting domain (11); proton-transporting two-sector ATPase complex, catalytic domain (6); vacuolar transporter chaperone complex (2); VCP-NPL4-UFD1 AAA ATPase complex (4); Vps55/Vps68 complex (2); GPI-anchor transamidase complex (5); UDP-N-acetylglucosamine transferase complex (2); Dsc E3 ubiquitin ligase complex (3); respiratory chain complex II (succinate dehydrogenase) (3); pore complex (1); cargo receptor complex (6); PAS complex (3); translocon complex (3); clathrin complex (1); Nem1-Spo7 phosphatase complex (1); Ragulator complex (1); EMC complex (5); plasma membrane protein complex (15); outer mitochondrial membrane protein complex (16); inner mitochondrial membrane protein complex (26); nuclear membrane protein complex (1); transmembrane transporter complex (85); ESCRT IV complex (1); nuclear membrane complex Bqt3-Bqt4 (1)
